Gene list: NuA4/Tip60-HAT complex B
Species: Homo sapiens
Database: Harmonizome dataset CORUM Protein Complexes
Link: http://mips.helmholtz-muenchen.de/genre/proj/corum/complexdetails.html?id=787
Set type: protein complex
Association: protein-protein complex associations from curated complexes
Measurement: association by literature curation

Genes (8):
- MORF4L1 (mortality factor 4 like 1)
- ACTL6A (actin like 6A)
- RUVBL2 (RuvB like AAA ATPase 2)
- KAT5 (lysine acetyltransferase 5)
- DMAP1 (DNA methyltransferase 1 associated protein 1)
- EPC1 (enhancer of polycomb 1)
- TRRAP (transformation/transcription domain associated protein)
- RUVBL1 (RuvB like AAA ATPase 1)
